uridine phosphorylase activity
Gallus gallus, Gene Ontology annotations

Catalysis of the reaction: uridine + phosphate = uracil + alpha-D-ribose 1-phosphate.

Identifier: GO:0004850
Parent terms: is a pyrimidine-nucleoside phosphorylase activity
Aspect: molecular function
Evidence codes: IBA biological aspect of ancestor; IEA electronic annotation

Genes annotated directly (2):
- UPP1 (uridine phosphorylase 1): enables, IEA; IBA
- UPP2 (uridine phosphorylase 2): enables, IEA; IBA
